microRNA set: RP11-334C17.5
Species: Homo sapiens
Database: miEAA, NPInter mature

microRNAs (65):
hsa-miR-106a-3p, hsa-miR-106b-3p, hsa-miR-10a-3p, hsa-miR-10b-3p, hsa-miR-1197, hsa-miR-127-5p, hsa-miR-1271-3p, hsa-miR-130a-3p, hsa-miR-130b-3p, hsa-miR-134-5p, hsa-miR-135b-5p, hsa-miR-143-3p, hsa-miR-152-3p, hsa-miR-184, hsa-miR-18a-3p, hsa-miR-18b-5p, hsa-miR-20b-3p, hsa-miR-214-5p, hsa-miR-216a-3p, hsa-miR-25-3p, hsa-miR-301a-3p, hsa-miR-301b-3p, hsa-miR-302a-3p, hsa-miR-302b-3p, hsa-miR-302d-3p,
hsa-miR-302e, hsa-miR-3118, hsa-miR-3184-3p, hsa-miR-339-5p, hsa-miR-346, hsa-miR-34a-3p, hsa-miR-34c-5p, hsa-miR-363-5p, hsa-miR-3666, hsa-miR-367-3p, hsa-miR-372-3p, hsa-miR-373-3p, hsa-miR-378b, hsa-miR-378c, hsa-miR-423-5p, hsa-miR-4295, hsa-miR-4458, hsa-miR-449a, hsa-miR-449b-3p, hsa-miR-454-3p, hsa-miR-4735-5p, hsa-miR-4770, hsa-miR-485-3p, hsa-miR-519d-3p, hsa-miR-520a-5p,
hsa-miR-520b-3p, hsa-miR-520c-3p, hsa-miR-520d-5p, hsa-miR-520e-3p, hsa-miR-520f-3p, hsa-miR-526b-3p, hsa-miR-532-3p, hsa-miR-551a, hsa-miR-551b-5p, hsa-miR-6088, hsa-miR-670-5p, hsa-miR-6884-5p, hsa-miR-92a-1-5p, hsa-miR-92b-3p, hsa-miR-93-3p
